smooth muscle contraction
Homo sapiens, Harmonizome dataset GO Biological Process Annotations 2023

A process in which force is generated within smooth muscle tissue, resulting in a change in muscle geometry. Force generation involves a chemo-mechanical energy conversion step that is carried out by the actin/myosin complex activity, which generates force through ATP hydrolysis. Smooth muscle differs from striated muscle in the much higher actin/myosin ratio, the absence of conspicuous sarcomeres and the ability to contract to a much smaller fraction of its resting length. (Gene Ontology, GO_0006939)

Link: http://amigo.geneontology.org/amigo/term/GO_0006939
Set type: biological process
Association: gene-biological process associations from curated gene annotations
Measurement: association by literature curation

Genes (15):
MYLK EDNRA MYH11 ROCK2 ROCK1 NMUR1 BDKRB2 SMTN APBB2 TPCN2 SLC8A1 APBB1 ADRA1D CHRNB2 PIK3C2A
